sympathetic ganglion development
Macaca mulatta, Gene Ontology annotations

The process whose specific outcome is the progression of a sympathetic ganglion over time, from its formation to the mature structure.

Identifier: GO:0061549
Parent terms: is a ganglion development; part of sympathetic nervous system development
Aspect: biological process
Evidence codes: IEA electronic annotation

Genes annotated directly: involved in, IEA (7):
- ASCL1 (achaete-scute family bHLH transcription factor 1)
- CTNNB1 (catenin beta 1)
- FZD3 (frizzled class receptor 3)
- INSM1 (INSM transcriptional repressor 1)
- NRP2 (neuropilin 2)
- PHOX2B (paired like homeobox 2B)
- SEMA3F (semaphorin 3F)
